# dopamine catabolic process

Organism: Sus scrofa
Source: Gene Ontology annotations
Aspect: biological process
Evidence codes: IBA biological aspect of ancestor; IEA electronic annotation

The chemical reactions and pathways resulting in the breakdown of dopamine, a catecholamine neurotransmitter and a metabolic precursor of noradrenaline and adrenaline.

Genes annotated directly (1):
- DBH (dopamine beta-hydroxylase): involved in, IBA; IEA

Identifier: GO:0042420
Synonyms: dopamine breakdown; dopamine catabolism; dopamine degradation
Parent terms: is a dopamine metabolic process; is a catecholamine catabolic process
